microRNA set: dense body
Species: Homo sapiens
Database: miEAA, miRPathDB GO Cellular component mature

microRNAs (8):
hsa-miR-221-3p, hsa-miR-548ap-3p, hsa-miR-548aa, hsa-miR-605-5p, hsa-miR-326, hsa-miR-222-3p, hsa-miR-548t-3p, hsa-miR-361-5p
